dephosphorylation
Candida albicans SC5314, Gene Ontology annotations

The process of removing one or more phosphoric (ester or anhydride) residues from a molecule.

Identifier: GO:0016311
Parent terms: is a phosphate-containing compound metabolic process
Child terms with annotated genes: protein dephosphorylation (24); phospholipid dephosphorylation (12)
Aspect: biological process
Evidence codes: IEA electronic annotation

Genes annotated directly: acts upstream of or within, IEA (10):
TEP1, CDC14, CPP1, YVH1, PTP1, CAALFM_C500750CA, CAALFM_C700840CA, CAALFM_C104640WA, CAALFM_C108860CA, PPS1

Further genes annotated to more specific terms (26):
- PTC4 (type 2C protein phosphatase)
- CAALFM_C603040CA (phosphatidylinositol-3,5-bisphosphate 5-phosphatase)
- PPH3 (phosphoprotein phosphatase PP4 catalytic subunit)
- PTC5 (type 2C protein phosphatase)
- SAC1 (phosphatidylinositol-3-phosphatase)
- PTC8 (Ptc8p)
- DPP3 (bifunctional diacylglycerol diphosphate phosphatase/phosphatidate phosphatase)
- DPP1 (Dpp1p)
- MIH1 (putative tyrosine protein phosphatase)
- PTP3 (tyrosine protein phosphatase)
- PPZ1 (salt homeostasis regulator)
- OCA6 (protein-tyrosine-phosphatase)
- CAALFM_C600230WA (uncharacterized protein)
- INP52
- INP51 (phosphoinositide 5-phosphatase)
- PTC1 (type 2C protein phosphatase)
- SIW14 (putative tyrosine protein phosphatase)
- OCA1 (putative tyrosine protein phosphatase)
- INP54
- PTP2 (tyrosine protein phosphatase)
- DPP2 (phosphatidate phosphatase)
- PTC2 (type 2C protein phosphatase)
- CAALFM_C101400CA (sphinganine kinase)
- PPG1 (putative serine/threonine-protein kinase)
- PTC6 (type 2C protein phosphatase)
- PSY2 (Psy2p)
